Immunoglobulin gamma Fc receptor III (FCGR3)
Therapeutic Target Database, successful target

Gene: FCGR3A; FCGR3B
Synonyms: Low affinity immunoglobulin gamma Fc region receptor III; IgG Fc receptor III; IGFR3; FcRIIIb; FcRIIIa; FcRIII; FcR-10; Fc-gamma RIII; FCGR3; FCG3; CD16
Class: Immunoglobulin
Function: Receptor for the Fc region of IgG. Binds complexed or aggregated IgG and also monomeric IgG. Mediates antibody-dependent cellular cytotoxicity (ADCC) and other antibody-dependent responses, such as phagocytosis.

Drugs by highest clinical status
Approved (orphan drug): GMA-161 (antagonist)
Phase 1/2: GTB-3550
